Kinase: CAMKK1 (calcium/calmodulin dependent protein kinase kinase 1)
Species: Homo sapiens
Database: KEA3, PhosphoSitePlus 2021 library
Content: substrates from PhosphoSitePlus

Substrates (5):
BRSK1, CAMK1, CAMK1D, CAMK4, PRKAA1
